Disease: Siddiqi syndrome
Species: Saccharomyces cerevisiae S288C
Database: Alliance of Genome Resources disease annotations
Description: A lipid storage disease that is characterized by global developmental delay, early-onset progressive sensorineural hearing impairment, regression of motor skills, dystonia, poor overall growth, and low body mass index and that has material basis in homozygous or compound heterozygous mutation in the FITM2 gene on chromosome 20q13.
Identifier: DOID:0081273
Synonyms: deafness, dystonia, developmental delay, and poor growth; FITM2-RELATED CONDITION; SIDDIS
Parent terms: is a dystonia; is a Growth Disorders; is a Developmental Disabilities; is a Deafness; is a lipid storage disease
Evidence codes: IEA electronic annotation

Associated genes (2):
- SCS3 (fatty acyl-CoA diphosphatase): implicated via orthology, IEA based on FITM2 (Hsa), Fitm (Dme)
- YFT2 (Yft2p): implicated via orthology, IEA based on FITM2 (Hsa), Fitm (Dme)
